Organism: Mus musculus
Source: miEAA, GO Annotations indirect mature

microRNAs (15):
mmu-miR-148a-3p mmu-miR-129-2-3p mmu-miR-129-1-3p mmu-miR-3473d mmu-miR-590-3p mmu-miR-27b-3p mmu-miR-3066-5p mmu-miR-509-5p mmu-miR-673-5p mmu-miR-466g mmu-miR-27a-3p mmu-miR-434-3p mmu-miR-1933-3p mmu-miR-453 mmu-miR-674-5p

microRNA set: negative regulation of neutrophil apoptotic process (GO:0033030)
